# Status cribrosum

Organism: Homo sapiens
Source: Human Phenotype Ontology gene annotations

Diffusely widened perivascular spaces in the basal ganglia, affecting especially the corpus striatum. Status cribrosum is usually symmetrical, with the perivascular spaces showing CSF signal and without diffusion restriction. The word cribriform means sievelike, with multiple perforations.

Genes with this phenotype in their diseases (1):
- HTRA1 (HtrA serine peptidase 1): cerebral arteriopathy, autosomal dominant, with subcortical infarcts and leukoencephalopathy, type 2 (OMIM:616779, 7/8)

Identifier: HP:0025012
Parent terms: is a Abnormal basal ganglia morphology
